Disease: intellectual developmental disorder with short stature and behavioral abnormalities
Species: Rattus norvegicus
Database: Rat Genome Database disease ontology annotations
Description: A syndrome characterized by intellectual disability, global developmental delay, short stature, aphasia, and hypotonia that has material basis in homozygous or compound heterozygous mutation in the IQSEC1 gene on chromosome 3p25.2-p25.1.
Identifier: DOID:0111674
Synonyms: IDDSSBA
Parent terms: is a autosomal recessive disease; is a intellectual disability; is a syndrome; is a Dwarfism
Evidence codes: ISO sequence orthology

Genes annotated directly (1):
- Iqsec1 (IQ motif and Sec7 domain ArfGEF 1): ISO from OMIM; ISO from ClinVar PMID:25741868
